BASAL CELL CARCINOMA
Homo sapiens, Enrichr library GWAS Catalog 2025

Set type: genes mapped to variants associated with a trait
Resource: https://www.ebi.ac.uk/gwas

Genes (94):
- TGM3 (transglutaminase 3)
- EPB41L1 (erythrocyte membrane protein band 4.1 like 1)
- CTLA4 (cytotoxic T-lymphocyte associated protein 4)
- SEC16A (SEC16 homolog A, endoplasmic reticulum export factor)
- ZNF365 (zinc finger protein 365)
- SBNO2 (strawberry notch homolog 2)
- GOLPH3L (golgi phosphoprotein 3 like)
- CPVL (carboxypeptidase vitellogenic like)
- MYCN (MYCN proto-oncogene, bHLH transcription factor)
- CYRIA (CYFIP related Rac1 interactor A)
- SMC2 (structural maintenance of chromosomes 2)
- TYR (tyrosinase)
- BRCA2 (BRCA2 DNA repair associated)
- EXO1 (exonuclease 1)
- SPIRE2 (spire type actin nucleation factor 2)
- CD200 (CD200 molecule)
- CELF2 (CUGBP Elav-like family member 2)
- ARHGEF10L (Rho guanine nucleotide exchange factor 10 like)
- CASP10 (caspase 10)
- JDP2 (Jun dimerization protein 2)
- HERC2 (HECT and RLD domain containing E3 ubiquitin protein ligase 2)
- MC1R (melanocortin 1 receptor)
- KLF14 (KLF transcription factor 14)
- FOXP1 (forkhead box P1)
- TERT (telomerase reverse transcriptase)
- HLA-C (major histocompatibility complex, class I, C)
- BCAS4 (breast carcinoma amplified sequence 4)
- CFL1 (cofilin 1)
- CHMP1A (charged multivesicular body protein 1A)
- CUX1 (cut like homeobox 1)
- ZFHX4 (zinc finger homeobox 4)
- HLA-DQA2 (major histocompatibility complex, class II, DQ alpha 2)
- BPIFB3 (BPI fold containing family B member 3)
- PHTF1 (putative homeodomain transcription factor 1)
- FLACC1 (flagellum associated containing coiled-coil domains 1)
- FRMD4A (FERM domain containing 4A)
- SPMIP7 (sperm microtubule inner protein 7)
- EXOC2 (exocyst complex component 2)
- KRT5 (keratin 5)
- GPX4 (glutathione peroxidase 4)
- SLC45A2 (solute carrier family 45 member 2)
- HLA-B (major histocompatibility complex, class I, B)
- LPP (LIM domain containing preferred translocation partner in lipoma)
- TRPC4AP (transient receptor potential cation channel subfamily C member 4 associated protein)
- CTSH (cathepsin H)
- HLA-DQA1 (major histocompatibility complex, class II, DQ alpha 1)
- DEF8 (differentially expressed in FDCP 8 homolog)
- UBAC2 (UBA domain containing 2)
- OVOL1 (ovo like transcriptional repressor 1)
- STN1 (STN1 subunit of CST complex)
- BACH2 (BACH transcriptional regulator 2)
- SCAF1 (SR-related CTD associated factor 1)
- CASP8 (caspase 8)
- TICAM1 (TIR domain containing adaptor molecule 1)
- TP53 (tumor protein p53)
- HAL (histidine ammonia-lyase)
- FGF10 (fibroblast growth factor 10)
- TNS3 (tensin 3)
- CCR6 (C-C motif chemokine receptor 6)
- ST3GAL6 (ST3 beta-galactoside alpha-2,3-sialyltransferase 6)
- RCC2 (regulator of chromosome condensation 2)
- NEU1 (neuraminidase 1)
- PIK3R1 (phosphoinositide-3-kinase regulatory subunit 1)
- RHOBTB2 (Rho related BTB domain containing 2)
- CDKN2A (cyclin dependent kinase inhibitor 2A)
- OCA2 (OCA2 melanosomal transmembrane protein)
- TRPS1 (transcriptional repressor GATA binding 1)
- IRF4 (interferon regulatory factor 4)
- DHX35 (DEAH-box helicase 35)
- PADI6 (peptidyl arginine deiminase 6)
- GATA3 (GATA binding protein 3)
- THNSL2 (threonine synthase like 2)
- ATP11A (ATPase phospholipid transporting 11A)
- STK35 (serine/threonine kinase 35)
- CCDC88B (coiled-coil and HOOK domain protein 88B)
- BNC2 (basonuclin zinc finger protein 2)
- CLPTM1L (CLPTM1 like)
- CEP43 (centrosomal protein 43)
- MYO15A (myosin XVA)
- RALY (RALY heterogeneous nuclear ribonucleoprotein)
- PPARGC1B (PPARG coactivator 1 beta)
- CDKN2B (cyclin dependent kinase inhibitor 2B)
- CTSS (cathepsin S)
- RBMS1 (RNA binding motif single stranded interacting protein 1)
- CLPTM1 (CLPTM1 regulator of GABA type A receptor forward trafficking)
- VDR (vitamin D receptor)
- PLIN3 (perilipin 3)
- RAC1 (Rac family small GTPase 1)
- CYP1B1 (cytochrome P450 family 1 subfamily B member 1)
- ZBTB7B (zinc finger and BTB domain containing 7B)
- RHOU (ras homolog family member U)
- RGS22 (regulator of G protein signaling 22)
- ZBTB10 (zinc finger and BTB domain containing 10)
- PADI4 (peptidyl arginine deiminase 4)
